Organism: Homo sapiens
Source: Enrichr library ENCODE and ChEA Consensus TFs from ChIP-X
Set type: target genes near binding peaks of a transcription factor in ChIP experiments

Genes (914):
ABCB8, ABHD1, ABHD11, ABHD5, ABRAXAS1, ACAA2, ACAP2, ACAT2, ACER3, ACLY, ACOT13, ACOT8, ACOT9, ACTB, ACTG1, ADAM10, ADD1, ADPGK, AFF1, AGPAT1, AK3, AKAP8, AKR7A2, ALDOA, AMD1,
ANKIB1, ANKLE1, ANKRD10, ANKRD9, AP1S2, AP3B1, APC, APLP2, APPBP2, ARF1, ARF4, ARHGAP21, ARID1B, ARID5A, ARIH2, ARL15, ARL6IP1, ARPC2, ARRDC2, ARRDC3, ATAD1, ATF4, ATG4D, ATN1, ATP1B3,
ATP23, ATP2A2, ATP5F1C, ATP6AP1, ATP6AP2, ATP6V0C, ATRIP, ATRX, ATXN2, AVPI1, AZIN1, B3GALT4, B3GNT2, BAG5, BAIAP2, BAP1, BBS10, BCAT2, BCL2L11, BID, BIRC5, BMPR2, BORA, BRCC3, BRD3,
BRD4, BRWD1, BTF3L4, BTG1, BTG2, C1D, CAB39L, CACNB1, CALM1, CALM2, CALR, CAP1, CAPRIN2, CASP9, CAT, CBLN3, CCDC78, CCDC85B, CCDC97, CCM2, CCNB1, CCND2, CCNI, CCNYL1, CCT3,
CD68, CD81, CDC25C, CDC37L1, CDC42SE1, CDK10, CDK13, CDK16, CDK6, CDKN1B, CEBPB, CENPA, CENPI, CEP95, CHAC1, CHCHD7, CHKA, CHRAC1, CHRNB1, CHTOP, CIAO2A, CITED2, CLDN6, CLHC1, CLK1,
CLN5, CNOT6L, COA8, COMT, COP1, COPS8, COQ10A, COX20, COX4I1, COXFA4L2, CPT2, CR1L, CRAT, CREB1, CREG1, CRIP1, CRK, CRY2, CRYL1, CSE1L, CSNK1A1, CSNK1D, CSNK2A1, CSRNP2, CSTF2,
CTBP1, CTH, CTNNB1, CTPS1, CTU2, CUL7, CYC1, CYP20A1, D2HGDH, DAP3, DAPK3, DCAF17, DCAF8, DDB1, DDHD1, DDI2, DDIT4, DDRGK1, DDX3X, DDX5, DDX6, DENND4B, DHX37, DIABLO, DKC1,
DMAC2L, DMTF1, DNAJA1, DNAJB14, DNAJC3, DNASE1L1, DNASE2, DPH7, DR1, DRC8, DUSP1, DUSP13B, DUSP2, DUSP28, DYNC1H1, DYRK2, E4F1, EAPP, EDC4, EDF1, EEF1A1, EEF1AKMT1, EFCAB11, EFR3A, EGR1,
EHD4, EIF1, EIF2B5, EIF3J, EIF3M, EIF4A1, EIF4E2, EIF4EBP3, EIF4G1, EIF5A, ELK1, ELK4, ELMOD3, ELOVL1, EMC4, EMC8, EML4, ENDOG, EP400, EPB41, ERCC5, ERCC6, ERGIC1, ESYT2, ETV3,
EXT1, EZR, FAF1, FAHD1, FAM120A, FAM131A, FASN, FBXO30, FBXW11, FDX2, FECH, FIBP, FKBP1A, FKBP4, FLNA, FLVCR1, FNBP1, FNIP1, FOXO3, FOXRED1, FTL, GABPB1, GADD45A, GADD45B, GANAB,
GANC, GAPVD1, GART, GBA2, GCH1, GCLC, GCN1, GEMIN6, GET3, GFPT1, GGNBP2, GLS, GLUD1, GLUL, GNAI2, GNAI3, GNB1L, GNL3, GPATCH11, GPX4, GSTCD, GSTP1, GTF2A1, GTF2B, GTF2F1,
GTF3C6, H1-0, H1-2, H1-3, H1-4, H1-5, H2AC11, H2AC12, H2AC13, H2AC14, H2AC15, H2AC20, H2AC21, H2AC25, H2AC4, H2AC6, H2AC7, H2AC8, H2AX, H2AZ1, H2BC11, H2BC12, H2BC13, H2BC14, H2BC15,
H2BC17, H2BC21, H2BC26, H2BC4, H2BC8, H2BC9, H3-3B, H3C1, H3C10, H3C2, H3C4, H3C7, H4C1, H4C11, H4C12, H4C2, H4C3, H4C4, H4C8, H4C9, HACD3, HAGH, HAGHL, HAUS3, HAX1,
HDGFL2, HEATR5B, HECTD4, HERPUD1, HES6, HEXIM1, HIGD1A, HINT3, HIP1R, HIRA, HIVEP1, HMGA1, HMGB2, HMGB3, HMGXB3, HMOX2, HNRNPAB, HNRNPH1, HNRNPLL, HNRNPU, HP1BP3, HSF2BP, HSP90AA1, HSP90AB1, HSPA5,
HYAL3, HYCC1, IARS2, IDS, IDUA, IER2, IER3, IER5, IFI35, IFNAR1, IL17RA, ILKAP, INAFM1, ING1, INKA1, INO80C, INSIG1, INTS12, INTS6, INTS6L, IRF2BP2, IRS2, ITCH, JAK1, JDP2,
JPT1, JUNB, JUND, KAT6A, KCTD10, KCTD20, KDM5B, KHNYN, KIDINS220, KIF11, KIN, KISS1R, KLC1, KLF13, KLF6, KLF7, KLHL12, KMT2A, KMT5B, KPNA4, KRCC1, KRIT1, L2HGDH, LAMTOR4, LASP1,
LATS1, LEO1, LGALS1, LMLN, LMNA, LMO4, LNX2, LOC646862, LRCH3, LRPAP1, LRRC58, LSM14A, LSM7, LUC7L, LUC7L3, LYPLA1, MAD2L1, MAD2L1BP, MAEA, MAML1, MAN1A1, MAN1A2, MAN2A1, MAP2K2, MAPK1,
MARCHF3, MARCKSL1, MAT2A, MAVS, MBD3, MCL1, MED14, MED21, MEF2A, METTL8, MGAT2, MIA2, MID1IP1, MINPP1, MIPOL1, MIR106B, MIR142, MIR17HG, MIR191, MIR19A, MIR20A, MIR21, MIR25, MIR345, MIR425,
MIR92A1, MIR93, MLLT11, MOGS, MOSPD1, MPHOSPH8, MPND, MRPL40, MRPL41, MRPL51, MRPL57, MRPS16, MRPS26, MRPS6, MSANTD2, MSL3, MSTO1, MTCP1, MTFMT, MTMR12, MYC, MYL12A, MYL12B, MYL6, MZT1,
N4BP2, NAA80, NABP1, NAP1L4, NAT10, NCAPD2, NCAPH, NCBP2, NDFIP1, NDFIP2, NDRG1, NDST2, NDUFA12, NDUFA13, NDUFA7, NDUFAF3, NELFB, NEURL4, NFAT5, NFRKB, NFS1, NFYB, NGLY1, NHERF1, NIT1,
NKRF, NMRK1, NOP2, NPRL3, NSUN4, NT5DC3, NUCLEOLIN, NUDT18, NUFIP2, NXF1, OAT, OFD1, ORAI3, OSTF1, OSTM1, OXSM, P4HA1, P4HB, PACC1, PAFAH1B1, PAIP2, PALS1, PANK1, PARP16, PATZ1,
PBRM1, PCIF1, PCYOX1, PDHA1, PDIA3, PDIA6, PDIK1L, PDLIM5, PDZD8, PEX6, PFDN2, PGRMC1, PHF7, PHF8, PHIP, PI4KA, PIF1, PIGL, PIGQ, PIK3R1, PIM2, PIM3, PIP4K2A, PITHD1, PITPNC1,
PITPNM1, PKM, PKN1, PLAG1, PLEC, PLEKHM2, PLEKHO2, PLOD1, PNP, PNPLA7, PNRC1, POLDIP2, POLDIP3, POLG2, POLR1C, POLR1D, POLR2A, POMP, PPIA, PPIB, PPP1CA, PPP1R12A, PPP1R2, PPP1R35, PPP1R3E,
PPP1R8, PPP2R2A, PPP3CA, PPP4C, PPTC7, PRDX1, PRDX4, PRDX5, PRKAG1, PRPF38B, PRPF39, PSEN2, PSMB4, PSMD2, PTBP1, PTMA, PTPA, PTPN11, PTPN2, PTPN7, PTPRCAP, PTPRVP, PTTG1, PXYLP1, PYGO2,
QSOX1, R3HDM4, RAB11FIP3, RAB21, RAB35, RAB43, RASD1, RASSF7, RB1CC1, RBBP6, RBBP7, RBM14, RBM3, RBM38, RCC2, RCHY1, RCN2, RCOR1, RCOR2, RDM1, RETSAT, REV1, RGP1, RHOA, RHOT1,
RNASET2, RNF103, RNF138, RNF146, RNF149, RNF151, RNF166, RNF19A, RNF19B, RNF34, RNFT1, RNU11, RNU12, ROCK2, ROMO1, RPL10A, RPL13, RPL14, RPL28, RPL36, RPL36A, RPL36AL, RPLP0, RPLP1, RPS2,
RPS21, RPS27A, RPS27L, RPS28, RPS8, RRN3, RRP1B, RRP36, RTF1, S100A1, S100A13, SAC3D1, SAMD1, SAMD8, SAP30L, SAPCD2, SAR1A, SARS1, SBF1, SCAF1, SCAF8, SCAND1, SCARNA17, SCFD1, SCO2,
SDE2, SEC24A, SELENOI, SENP3, SENP5, SEPHS2, SERTAD1, SERTAD2, SESN2, SETD1B, SETD5, SETDB2, SF3B1, SH3BGRL3, SHLD2, SIRT1, SKA3, SLC16A13, SLC1A5, SLC20A1, SLC25A15, SLC25A28, SLC25A29, SLC25A33, SLC25A39,
SLC25A43, SLC25A5, SLC2A1, SLC30A6, SLC35A2, SLC35E2A, SLC5A3, SLC61A1, SLC66A1, SLC7A5, SLTM, SMAD5, SMG5, SMG6, SMURF2, SNAP29, SNAPC5, SNHG12, SNHG3, SNHG5, SNHG8, SNHG9, SNORA16A, SNORA24, SNORA44,
SNORA61, SNORA64, SNORA65, SNORA68, SNORA70, SNORA78, SNORD104, SNORD12, SNORD22, SNORD38A, SNORD47, SNORD49A, SNORD49B, SNORD4A, SNORD52, SNORD55, SNORD57, SNORD65, SNORD68, SNORD99, SNRNP25, SNX1, SNX13, SNX6, SOCS7,
SOD1, SON, SP4, SPAG5, SPECC1L, SPG11, SPPL2B, SPPL3, SPRYD7, SPSB2, SPTAN1, SQSTM1, SRPK1, SRPRA, SRR, SRSF3, SRSF5, SRSF6, SRSF7, SSB, SSH2, STARD3, STAT6, STK17B, STRADA,
STRN, STT3B, STX12, STYX, SUB1, SUMF2, SUV39H1, SYF2, SYNCRIP, SYVN1, TAF10, TAF12, TAF13, TAF4, TAF4B, TAF5, TAFAZZIN, TAGLN2, TAOK1, TBC1D10C, TBC1D13, TBC1D20, TBC1D5, TCEANC, TCTA,
TDP1, TDP2, TDRD3, TENT5A, TERC, TFG, TGFB1, THAP6, TIPARP, TKFC, TKT, TLCD1, TM9SF3, TMEM120B, TMEM126A, TMEM131L, TMEM164, TMEM165, TMEM50A, TMEM79, TMEM87A, TMEM97, TNFRSF12A, TNPO2, TOB1,
TOMM6, TOR1AIP1, TOR1AIP2, TOR1B, TPI1, TRAF4, TRAF7, TRAP1, TRAPPC2, TRIB3, TRIM35, TRMT112, TSACC, TSC22D2, TSPAN32, TSSK6, TTC14, TTC38, TTC7A, TTI2, TUBA1C, TUBA4A, TUBB4B, TUSC2, TXN,
TXNDC12, TXNRD2, U2AF1, UAP1, UBA6, UBC, UBE2A, UBE2E1, UBE2I, UBE2J1, UBE2W, UBE2Z, UBE3B, UBE4A, UBL5, UBR1, UFSP1, UGDH, UIMC1, ULK1, UNC13D, UPF3B, UQCC1, UQCR11, URGCP,
USP11, USP33, VAMP8, VAPA, VAV1, VEGFA, VMA12, VPS25, VPS8, WDR13, WDR55, WDR83, WIPI2, WSB1, YIPF3, YY1, ZBTB1, ZBTB25, ZDHHC17, ZER1, ZFAND3, ZFAND5, ZFP36, ZFP36L1, ZFP36L2,
ZFX, ZIC5, ZMAT1, ZMIZ2, ZMYM1, ZNF219, ZNF236, ZNF251, ZNF318, ZNF414, ZNF513, ZNF655, ZRSR2, ZSWIM3

Set: ZMIZ1_ENCODE
